Regulator (lncRNA or gene): FOXD2-AS1 (FOXD2 adjacent opposite strand RNA 1)
Species: Homo sapiens
Database: LncTarD

Positively regulated targets (18):
- CPEB4 (cytoplasmic polyadenylation element binding protein 4): Malignant glioma, ceRNA(miR-98-5p), cell proliferation(+);cell migration(+);cell invasion(+);chemoresistance(+); PMID 31770107
- S100A1 (S100 calcium binding protein A1): Nasopharynx carcinoma, ceRNA(miR-363-5p), tumorigenesis(+);cell growth(+); Breast cancer, cell proliferation(+);cell migration(+);cell invasion(+); PMID 29248577, 32945354
- CDK1 (cyclin dependent kinase 1): Malignant glioma, ceRNA(miR-31), cell proliferation(+);cell cycle(+);; PMID 31347720
- p-p44: Tongue squamous cell carcinoma, cancer progression(+);prognosis(-); PMID 32531865
- CCND2 (cyclin D2): Malignant glioma, ceRNA(miR-185-5p), epithelial to mesenchymal transition(+);cell proliferation(+);cell invasion(+);cell migration(+); PMID 30520141
- TERT (telomerase reverse transcriptase): Thyroid cancer, ceRNA(miR-7-5p), cancer progression(+); PMID 31024447
- STAT3 (signal transducer and activator of transcription 3): Laryngeal squamous cell carcinoma, transcriptional regulation, chemoresistance(+); PMID 31959918
- p-PI3K: Breast cancer, chemoresistance(+);cell migration(+);cell invasion(+);apoptosis process(-);; PMID 34873418
- p-p65: Tongue squamous cell carcinoma, cancer progression(+);prognosis(-); PMID 32531865
- ABCC3 (ATP binding cassette subfamily C member 3): Urinary bladder cancer, ceRNA(miR-143), chemoresistance(+); PMID 29674277
- p-AKT: Breast cancer, chemoresistance(+);cell migration(+);cell invasion(+);apoptosis process(-);; PMID 34873418
- HMGA2 (high mobility group AT-hook 2): Malignant glioma, ceRNA(miR-185-5P), cancer progression(+);PI3K/AKT signaling pathway(+); PMID 30860979
- BCL2 (BCL2 apoptosis regulator): Osteosarcoma, chemoresistance(+);apoptosis process(-);cell invasion(+);cell migration(+); PMID 33577022
- PFN2 (profilin 2): Breast cancer, ceRNA(miR-150-5p), tumorigenesis(+); PMID 30628646
- HDGF (heparin binding growth factor): Cervical cancer, ceRNA(miR-760), cell proliferation(+);cell migration(+);cell invasion(+);apoptosis process(-); PMID 32082174
- CCND1 (cyclin D1): Osteoarthritis, ceRNA(miR-206), cell proliferation(+); PMID 30119190
- TMEM9 (transmembrane protein 9): Hepatocellular carcinoma, ceRNA(miR-150-5p), chemosensitivity(+);NRF2 signaling pathway(+); PMID 31210410
- MAP3K1 (mitogen-activated protein kinase kinase kinase 1): Hepatocellular carcinoma, ceRNA(miR-206), cell growth(+);cell migration(+);cell invasion(+); PMID 32558350

Negatively regulated targets (8):
- BAX (BCL2 associated X, apoptosis regulator): Osteosarcoma, chemoresistance(+);apoptosis process(-);cell invasion(+);cell migration(+); PMID 33577022
- CDKN1A (cyclin dependent kinase inhibitor 1A): Osteosarcoma, cell proliferation(+);cell migration(+);cell invasion(+);cell growth(+); PMID 31228799
- CDKN1B (cyclin dependent kinase inhibitor 1B): Hepatocellular carcinoma, epigenetic regulation, cell proliferation(+);cancer progression(+); PMID 31004581
- DKK1 (dickkopf Wnt signaling pathway inhibitor 1): Hepatocellular carcinoma, epigenetic regulation, cell proliferation(+);cell migration(+);WNT/beta-catenin signaling pathway(+);apoptosis process(-); PMID 30929558
- MIR143 (microRNA 143): Osteosarcoma, chemoresistance(+);apoptosis process(-);cell invasion(+);cell migration(+); PMID 33577022
- MIR195 (microRNA 195): Esophagus squamous cell carcinoma, sponge, cell invasion(+);cell growth(+);chemoresistance(+); PMID 31558183
- MIR4492 (microRNA 4492): Ovarian cancer, sponge, cell proliferation(+);cell migration(+);cell invasion(+); PMID 33717250
- MIR760 (microRNA 760): Cervical cancer, sponge, cell proliferation(+);cell migration(+);cell invasion(+);apoptosis process(-); PMID 32082174

Targets reported both ways (1):
- AKT1 (AKT serine/threonine kinase 1): Melanoma, cell proliferation(+);cell migration(+);cell invasion(+); Malignant glioma, ceRNA(miR-185), cell proliferation(+);cell metastasis(+); Hepatocellular carcinoma, ceRNA(miR-185), cell proliferation(+);cell invasion(+);cell migration(+);; PMID 30426532, 30553445, 31841454

Targets, other relation (1):
- EZH2 (enhancer of zeste 2 polycomb repressive complex 2 subunit): Osteosarcoma, interact with protein, cell proliferation(+);cell migration(+);cell invasion(+);cell growth(+); PMID 31228799
